# GO0033267 axon part

Organism: Rattus norvegicus
Source: miEAA, miRWalk GO mature

microRNAs (1):
rno-miR-290
